Pathway: glutathione biosynthesis
Species: Mus musculus
Database: MouseCyc, ConsensusPathDB

Genes (3):
Gclc, Gclm, Gss
